# 2-methylbutanal reductase (NADPH) activity

Organism: Saccharomyces cerevisiae S288C
Source: Gene Ontology annotations
Aspect: molecular function
Evidence codes: IDA direct assay; IEA electronic annotation

Catalysis of the reaction: 2-methylbutan-1-ol + NADP+ = 2-methylbutanal + NADPH + H+.

Genes annotated directly (1):
- YPR1 (trifunctional aldehyde reductase/carbonyl reductase (NADPH)/glucose 1-dehydrogenase (NADP(+)) YPR1): enables, IDA PMID:12210903; IEA

Identifier: GO:0032018
Synonyms: 2-methylbutanal reductase (NADP) activity; 2-methylbutanol:NADP oxidoreductase activity; 2-methylbutyraldehyde reductase (NADP) activity
Parent terms: is a alcohol dehydrogenase (NADP+) activity
